GO term: intracellular signal transduction
Species: Macaca mulatta
Database: Gene Ontology annotations
Description: The process in which a signal is passed on to downstream components within the cell, which become activated themselves to further propagate the signal and finally trigger a change in the function or state of the cell.
Identifier: GO:0035556
Parent terms: is a signal transduction
Child terms with annotated genes: cell cycle checkpoint signaling (112); ER-nucleus signaling pathway (22); osmosensory signaling pathway (4); intracellular receptor signaling pathway (138); endoplasmic reticulum unfolded protein response (48); stress-activated protein kinase signaling cascade (17); TOR signaling (30); hippo signaling (22); signal transduction in response to DNA damage (114); phosphatidylinositol-mediated signaling (22); protein kinase C signaling (3); signal transduction by p53 class mediator (60); intrinsic apoptotic signaling pathway (117); hypoxia-inducible factor-1alpha signaling pathway (2); intracellular signaling cassette (503)
Aspect: biological process
Further genes annotated only to more specific terms: 848
Evidence codes: IBA biological aspect of ancestor; IEA electronic annotation; ISS sequence or structural similarity

Genes annotated directly (4):
- FLCN (folliculin): involved in, IEA; ISS
- HMGA2 (high mobility group AT-hook 2): involved in, IBA; ISS
- PPM1F (protein phosphatase, Mg2+/Mn2+ dependent 1F): involved in, IEA; ISS
- TGFBR1 (transforming growth factor beta receptor 1): involved in, ISS

Genes annotated directly: involved in, IEA (238):
A0A1D5QA68, A0A1I7Q488, ABL1, ABR, ADCY1, ADCY10, ADCY2, ADCY3, ADCY4, ADCY5, ADCY6, ADCY7, ADCY8, ADCY9, AGER, AIFM3, ARHGEF12, ARHGEF3, ARHGEF4, ARHGEF5, ARHGEF6, ARHGEF7, ASB1, ASB10, ASB11,
ASB12, ASB13, ASB14, ASB15, ASB16, ASB17, ASB2, ASB3, ASB4, ASB5, ASB6, ASB7, ASB8, ASB9, AZU1, BCR, BID, BLK, BMX, BTK, CAMK1, CD300A, CISH, CRKL, CSK,
CSPG4, CXCL8, DAB2IP, DCDC2, DCDC2B, DCDC2C, DCLK1, DCLK2, DCX, DDIT3, DDX3X, DEPDC1, DEPDC1B, DEPDC5, DEPDC7, DEPTOR, DLC1, DNMBP, DUSP22, DVL1, DVL2, DVL3, ECT2, ERBB2, F6PM91,
FLOT1, FMN2, FYN, GPR155, GPRC5B, GUCY1A1, GUCY1A2, GUCY1B1, GUCY2C, GUCY2D, GUCY2F, HCK, HSPB1, HTRA2, IGBP1, ITK, ITSN1, KCTD9, LAT2, LATS2, LCK, LOC114675552, LOC696443, LOC696721, LOC719662,
LOC719690, LYN, MAP3K1, MAP3K12, MAP3K13, MAP3K14, MAP3K19, MAP3K2, MAP3K20, MAP3K3, MAP3K4, MAP3K6, MAVS, MCF2, MCF2L, MDK, MVP, MYADM, MYO9A, MYO9B, NCKAP1L, NET1, NEURL2, NFAM1, NOTCH2,
NOX4, NPR1, NPR2, NR4A3, NWD1, PAGE4, PDCD10, PDGFB, PIKFYVE, PINK1, PLCB1, PLCB2, PLCB3, PLCB4, PLCD1, PLCD3, PLCD4, PLCE1, PLCG1, PLCG2, PLCH1, PLCH2, PLCL1, PLCL2, PLCZ1,
PLD1, PLD2, PLEK, PLEK2, PLEKHG7, PNPLA8, PREX1, PREX2, PRKAG2, PRKG2, PRNP, PSEN1, PSEN2, RAB40A, RAB40AL, RAB40B, RAB40C, RAPGEF3, RAPGEF4, RAPGEF5, RASA2, RASA3, RASA4B, RASAL1, RASGRF1,
RELA, RGS11, RGS6, RGS7, RGS9, RHEBL1, RIPK1, RIPK3, RIPK4, RIT2, RNF7, ROCK1, RP1, RPS6KA1, RPS6KA2, RPS6KA3, RPS6KA4, RPS6KA5, RPS6KA6, RRAGA, RTKN2, SCG2, SGK1, SGK2, SHC1,
SHC2, SHC3, SHC4, SMAD4, SOCS1, SOCS2, SOCS3, SOCS4, SOCS5, SOCS6, SOCS7, SPHK2, SPSB4, SRC, STK3, STK38, STK4, SYK, TEC, TERF2IP, TFRC, TGFBR3, TIAM1, TIAM2, TLR3,
TMEM106A, TNIK, VAV1, VAV2, VAV3, WARS1, WFS1, WNT11, WSB1, WSB2, YWHAH, ZAP70, ZDHHC6

Genes annotated directly: involved in, IBA (108):
SRPK3, STK10, MAPK13, LRRC63, MAPK6, GMIP, GRB14, WNK3, DGKE, IRAK3, PAK6, MAPK4, LRRC28, NEK4, PRKCZ, SNRK, DGKQ, NRG3, STK32A, SLK, NIM1K, PRKCH, LRRC2, OXT, PRKCQ,
PPP1R1A, MAPKAPK2, PIDD1, DGKZ, STT3A, LRRC40, RAPH1, PHLPP1, ERBIN, LRRC18, MAST2, MARK4, IRAK2, CAMKK2, PDPK1, CAMK4, PRKCE, MAST1, PHLPP2, NRG1, PPP1R2, HMGA1, DGKG, MAPK3, STK32C,
PRKCA, PRKCG, NRG2, GRB7, NRBP1, MOK, GRB10, HUNK, PKN1, AKT1, SIK3, STK25, MAPK1, DGKD, MARK3, APBB1IP, MKNK1, MASTL, MAPK12, MAST4, PPP1R2C, MAST3, MAPK7, MAPK15, DGKI,
IRAK4, STK24, DGKB, PPP1R1C, PAK1, LRRC59, SH2D6, DGKH, STK26, KALRN, AKT3, LRR1, WNK2, PPP1R1B, SH2B3, PKN3, PAK4, PKN2, MAPK11, MAK, PRKD3, DGKA, IRAK1, LCP2, NRBP2,
STK39, WNK4, PRKCB, PRKCI, F7B371, PASK, STK32B, PAK5

Genes annotated directly: involved in, IEA; IBA (19):
- MAP4K5 (mitogen-activated protein kinase kinase kinase kinase 5)
- SIK2 (salt inducible kinase 2)
- MFHAS1 (multifunctional ROCO family signaling regulator 1)
- STK38L (serine/threonine kinase 38 like)
- JAK3 (Janus kinase 3)
- DAPK1 (death associated protein kinase 1)
- STK17B (serine/threonine kinase 17b)
- PRKCD (protein kinase C delta)
- STK17A (serine/threonine kinase 17a)
- DAPK2 (death associated protein kinase 2)
- MAP4K3 (mitogen-activated protein kinase kinase kinase kinase 3)
- SRPK2 (SRSF protein kinase 2)
- MAP4K2 (mitogen-activated protein kinase kinase kinase kinase 2)
- JAK1 (Janus kinase 1)
- TYK2 (tyrosine kinase 2)
- SH3BP5 (SH3 domain binding protein 5)
- LRRK2 (leucine rich repeat kinase 2)
- SH3BP5L (SH3 binding domain protein 5 like)
- PAG1 (phosphoprotein membrane anchor with glycosphingolipid microdomains 1)

Genes annotated directly: involved in, IBA; IEA (30):
CLNK, PRKD1, MAPK14, OXSR1, NLK, MTCP1, LOC114669853, NOD2, TCL1B, MARK2, HASPIN, MARK1, BLNK, MAP4K1, AVP, CILK1, SIK1, SGK3, TCL1A, JAK2, WNK1, SH2B2, MKNK2, LAX1, PAK2,
PRKD2, SRPK1, DAPK3, DGKK, NOD1
